activation of immune response
Arabidopsis thaliana, Gene Ontology annotations

Any process that initiates an immune response.

Identifier: GO:0002253
Parent terms: is a immune system process; is a positive regulation of immune response
Child terms with annotated genes: activation of innate immune response (85); immune response-activating signaling pathway (64)
Aspect: biological process
Evidence codes: IMP mutant phenotype

Genes annotated directly (1):
- PR1 (pathogenesis-related protein 1): involved in, IMP PMID:37542077

Further genes annotated to more specific terms (85):
AT5G56460, ARSK1, PK1B, PEN3, AT2G31345, PBL1, PBS1, AT2G45180, PRXCA, AT5G25440, BOP1, CERK1, APK1A, AT5G35580, AT3G09980, ERF-1, AT3G09830, WRKY70, MOS2, ATERDJ3B, AOC1, RLP42, SD1-29, CHIA, AT1G47370,
EFR, AT3G01300, TTR1, NAK, AT5G11400, PRXCB, AT1G61590, RPS2, AT3G45430, SIZ1, GLR3.3, MYB72, CST, BOP2, RIPK, AT1G11960, SAR3, AT3G51570, ERF8, AOC3, AOC2, LYK3, MKK3, BGLU42, NUDT7,
AT5G03320, AT1G72540, BIK1, AT1G06135, GLR3.6, MKS1, AT3G22600, AT5G15080, MAP3KA, ERF2, GLIP1, RLP23, AT4G19530, ADF4, RPS4, AT5G01020, RPS5, AT5G11410, AT5G45060, MAPKKK5, GSL05, MPK6, ERF4, LECRKA4.1, AOC4,
FLS2, AT5G65600, SDF2, AT3G28690, Kin3, RPP1, IDD4, AT2G07180, JAR1, RLP18
